# isoursodeoxycholate 7-beta-dehydrogenase (NAD+) activity

Organism: Canis lupus familiaris
Source: Gene Ontology annotations
Aspect: molecular function
Evidence codes: IEA electronic annotation

Catalysis of the reaction: 3-beta,7-beta-dihydroxy-5-beta-cholan-24-oate + NAD+ = 3-beta-hydroxy-7-oxo-5-beta-cholan-24-oate + H+ + NADH.

Genes annotated directly (1):
- HSD17B10 (hydroxysteroid 17-beta dehydrogenase 10): enables, IEA

Identifier: GO:0106282
Parent terms: is a steroid dehydrogenase activity, acting on the CH-OH group of donors, NAD or NADP as acceptor
